# Nilotinib

Organism: Homo sapiens
Source: DSigDB
Evidence: kinase inhibitor profiling, RBC panel

Targets (10):
- EPHA2 (EPH receptor A2): 10.82% of control activity at 0.5uM
- EPHB1 (EPH receptor B1): 10.56% of control activity at 0.5uM
- ABL2 (ABL proto-oncogene 2, non-receptor tyrosine kinase): 4.86% of control activity at 0.5uM
- EPHB3 (EPH receptor B3): 5.59% of control activity at 0.5uM
- EPHA4 (EPH receptor A4): 12.03% of control activity at 0.5uM
- ABL1 (ABL proto-oncogene 1, non-receptor tyrosine kinase): 3.54% of control activity at 0.5uM
- BRAF (B-Raf proto-oncogene, serine/threonine kinase): 11.5% of control activity at 0.5uM
- DDR2 (discoidin domain receptor tyrosine kinase 2): 1.77% of control activity at 0.5uM
- EPHB4 (EPH receptor B4): 11.44% of control activity at 0.5uM
- EPHB2 (EPH receptor B2): 1.55% of control activity at 0.5uM
